Organism: Drosophila melanogaster
Source: Gene Ontology annotations
Aspect: molecular function
Evidence codes: IBA biological aspect of ancestor; IDA direct assay; IEA electronic annotation; IKR key residues; IMP mutant phenotype; NAS non-traceable author statement

Genes annotated directly (10):
- Cht10: enables, IMP PMID:32129536; NAS PMID:9662472; IBA; IEA
- Cht11: enables, IBA; IEA
- Cht2: enables, IMP PMID:32770153; IBA; IEA
- Cht4: enables, IDA PMID:18342251; IBA; IEA
- Cht5: enables, IDA PMID:18342251; IMP PMID:32770153; IBA; IEA
- Cht6: enables, IMP PMID:32770153; IBA; IEA
- Cht7: enables, IMP PMID:32770153; IBA; IEA
- Cht8: enables, IBA; IEA
- Cht9: enables, IDA PMID:18342251; IBA; IEA
- LysD (Lysozyme D): enables, IDA PMID:9692234

Shown not to apply (7):
- Idgf4 (Imaginal disc growth factor 4): enables, IKR PMID:11821393
- Idgf5 (Imaginal disc growth factor 5): enables, IKR PMID:11821393
- Idgf3 (Imaginal disc growth factor 3): enables, IKR PMID:11821393
- Cht12: enables, IKR PMID:38184175
- Idgf6 (Imaginal disc growth factor 6): enables, IDA PMID:18342251; IKR PMID:7875581
- Idgf2 (Imaginal disc growth factor 2): enables, IKR PMID:11821393
- Idgf1 (Imaginal disc growth factor 1): enables, IKR PMID:11821393

GO term: chitinase activity
Catalysis of the hydrolysis of (1->4)-beta linkages of N-acetyl-D-glucosamine (GlcNAc) polymers of chitin and chitodextrins.
Identifier: GO:0004568
Parent terms: is a hydrolase activity, hydrolyzing O-glycosyl compounds
Child terms with annotated genes: endochitinase activity (9)
